serotonin:sodium:chloride symporter activity
Homo sapiens, Gene Ontology annotations

Enables the transfer of a solute or solutes from one side of a membrane to the other according to the reaction: serotonin(out) + Na+(out) + Cl-(out) = serotonin(in) + Na+(in)+ Cl-(in).

Identifier: GO:0005335
Synonyms: serotonin transmembrane transporter activity; sodium/serotonin symporter activity
Parent terms: is a monoamine transmembrane transporter activity; is a sodium:chloride symporter activity
Aspect: molecular function
Evidence codes: IBA biological aspect of ancestor; IDA direct assay; IEA electronic annotation; IMP mutant phenotype; TAS traceable author statement

Genes annotated directly (3):
- SLC18A1 (solute carrier family 18 member A1): enables, IBA
- SLC6A4 (solute carrier family 6 member 4): enables, IDA PMID:10407194; IMP PMID:12869649; IDA PMID:17506858; IDA PMID:8987735; 3 more
- SLC18A2 (solute carrier family 18 member A2): enables, IBA
